Organism: Mus musculus
Source: miEAA, miRWalk GO mature

microRNAs (17):
- mmu-miR-136-5p
- mmu-miR-1a-3p
- mmu-miR-122-5p
- mmu-miR-24-3p
- mmu-miR-7b-5p
- mmu-miR-26a-5p
- mmu-miR-9-5p
- mmu-miR-363-3p
- mmu-miR-324-3p
- mmu-miR-425-5p
- mmu-miR-124-3p
- mmu-miR-181a-5p
- mmu-miR-340-5p
- mmu-miR-7578
- mmu-miR-223-3p
- mmu-miR-320-3p
- mmu-miR-27b-3p

microRNA set: GO0000977 rna polymerase ii regulatory region sequence specific dna binding
